Organism: Homo sapiens
Source: MSigDB 2026.2.Hs, GO biological process

Members (5):
CAND1, TP53, CREB1, SUB1, PSMC6

Gene list: GOBP_POSITIVE_REGULATION_OF_RNA_POLYMERASE_II_TRANSCRIPTION_PREINITIATION_COMPLEX_ASSEMBLY
positive regulation of RNA polymerase II transcription preinitiation complex assembly
Exact source: GO:0045899
